liposarcoma cell line
Homo sapiens, Harmonizome dataset TISSUES Text-mining Tissue Protein Expression Evidence Scores

Cell line of a malignant tumor that arises in fat cells in deep soft tissue, such as that inside the thigh. Most frequent in middle-aged and older adults (age 40 and above), liposarcomas are the most common of all soft-tissue sarcomas. (BRENDA Tissue and Enzyme Source Ontology, BTO_0003744)

Set type: tissue
Association: protein-tissue associations from automated text-mining of biomedical literature
Measurement: association by text-mining

Genes (59):
BCL2L13, LYRM1, MAP3K2, TLCD3A, EIF3M, TAF15, MDM2, PEX14, IPO9, PID1, MDM4, CIDEC, SREBF1, FUS, ZIC1, ATP2A2, CETP, FIP1L1, CDK4, TOP2A, TSFM, FRS2, ADD1, PPARG, YEATS4,
ACOX1, MIR145, PTK7, MICA, HELB, THRSP, MYOCD, ANGPTL4, TNFRSF10B, ATF6, DCK, RXRA, SOX21, TP53, SREBF2, EWSR1, JUND, YY1, PPARA, S100A4, CHEK1, CDK6, KLRK1, PIK3CA, SRF,
DDIT3, ANXA2, TSPAN8, MCAM, PKP1, ACTB, ACTG1, LPL, GOT2
